Organism: Homo sapiens
Source: miEAA, miRWalk GO mature

microRNAs (30):
- hsa-miR-1-3p
- hsa-miR-101-3p
- hsa-miR-106a-5p
- hsa-miR-124-3p
- hsa-miR-125b-5p
- hsa-miR-130b-3p
- hsa-miR-132-3p
- hsa-miR-148a-3p
- hsa-miR-148b-3p
- hsa-miR-155-5p
- hsa-miR-16-5p
- hsa-miR-17-5p
- hsa-miR-181a-5p
- hsa-miR-186-5p
- hsa-miR-192-5p
- hsa-miR-200c-3p
- hsa-miR-21-5p
- hsa-miR-215-5p
- hsa-miR-24-3p
- hsa-miR-26b-5p
- hsa-miR-31-5p
- hsa-miR-324-3p
- hsa-miR-324-5p
- hsa-miR-328-3p
- hsa-miR-335-5p
- hsa-miR-346
- hsa-miR-34a-5p
- hsa-miR-375-3p
- hsa-miR-92a-3p
- hsa-miR-98-5p

microRNA set: GO0016791 phosphatase activity
